Organism: Mus musculus
Source: miEAA, GO Annotations indirect mature

microRNAs (6):
mmu-miR-181a-5p mmu-miR-324-3p mmu-miR-466d-5p mmu-miR-466i-5p mmu-miR-466k mmu-miR-466l-5p

microRNA set: propionate-CoA ligase activity (GO:0050218)
